# erad

Organism: Homo sapiens
Source: Harmonizome dataset GeneRIF Biological Term Annotations
Set type: biological term
Association: gene-biological term associations from literature-supported statements describing functions of genes
Measurement: association by literature curation

The chemical reactions and pathways resulting in the breakdown of proteins transported from the endoplasmic reticulum and targeted to cytoplasmic proteasomes for degradation. This process acts on misfolded proteins as well as in the regulated degradation of correctly folded proteins. (Gene Ontology, GO_0030433)

Genes (47):
ADRM1, AMFR, APOB, ATXN3, BAG6, CANX, CBX4, CCDC47, CFTR, CHRM3, COPG1, CREB3, CREB3L3, DERL1, DERL2, EDEM1, ERLEC1, ERLIN1, ERLIN2, FBXO6, GET4, HERPUD1, HMGCR, HSP90B1, MAN1A1,
MAN1B1, MAN1C1, OS9, PMAIP1, PSMD4, RHO, RNF139, SDF2L1, SEL1L, SELENOK, SERPINA1, SERPINI1, SIK2, SLC12A3, SVIP, SYVN1, TRA, TXNDC16, UBL4A, USP19, USP25, VCP
